AMLEXANOX
Homo sapiens, Probes & Drugs

Targets (27):
- PTGS1 (prostaglandin-endoperoxide synthase 1): biochemical pActivity 4.82
- TBK1 (TANK binding kinase 1): inhibitor; biochemical pActivity 5.85; cellular pActivity 6.07
- PDE4C (phosphodiesterase 4C): inhibitor; drug target
- PDE3A (phosphodiesterase 3A): biochemical pActivity 4.72
- OPRD1 (opioid receptor delta 1): biochemical pActivity 4.52
- S100A12 (S100 calcium binding protein A12): antagonist
- GRK5 (G protein-coupled receptor kinase 5): biochemical pActivity 5.05
- PDE4A (phosphodiesterase 4A): inhibitor; drug target
- TTR (transthyretin): biochemical pActivity 4.7
- PDE4D (phosphodiesterase 4D): biochemical pActivity 4.96
- FGF1 (fibroblast growth factor 1): inhibitor
- GPR35 (G protein-coupled receptor 35): cellular pActivity 5.4
- PDE4B (phosphodiesterase 4B): inhibitor; drug target
- IKBKE (inhibitor of nuclear factor kappa B kinase subunit epsilon): inhibitor; biochemical pActivity 5.85; cellular pActivity 5.29
- NPC1 (NPC intracellular cholesterol transporter 1): biochemical pActivity 6.5
- PHKA2 (phosphorylase kinase regulatory subunit alpha 2): biochemical pActivity 5.15
- IL3 (interleukin 3): antagonist
- HSP90AA1 (heat shock protein 90 alpha family class A member 1): inhibitor
- GAA (alpha glucosidase): biochemical pActivity 4.45
- ABCC4 (ATP binding cassette subfamily C member 4 (PEL blood group)): cellular pActivity 5.66
- PKM (pyruvate kinase M1/2): biochemical pActivity 4.85
- ADRA1A (adrenoceptor alpha 1A): biochemical pActivity 4.64
- RORC (RAR related orphan receptor C): biochemical pActivity 5.1
- S100A13 (S100 calcium binding protein A13): antagonist
- KDM4E (lysine demethylase 4E): biochemical pActivity 4.5
- RAB9A (RAB9A, member RAS oncogene family): biochemical pActivity 6.3
- FBXO3 (F-box protein 3): biochemical pActivity 4.65
